ESRRB (estrogen related receptor beta)
Homo sapiens, DoRothEA, low-confidence levels D and E

Confidence scale: A (highest, curated) to E (lowest, predicted from motifs or co-expression)

Confidence E, positive mode of regulation (592):
PAQR7 SGSM1 KLHL31 TRMT44 IBTK ASTN2 LRRC1 XYLT1 CACNA1E DAZAP2 RXFP4 LDB3 OBP2A CYP2C8 NIBAN1 ESRRA PCM1 SYNPO NPR1 SCGN FEZ2 PPP1R27 NPIPA7 NPIPB9 RNF40
TLDC2 PGC OOEP TGM2 ESF1 COLQ TAB3 ATP10B SS18L1 GRAP2 GLB1L MLST8 DMTN SH3BP5L AUP1 DAPK3 DEPDC5 SLC9A1 SYNE1 ZNF436 TSGA10 PIAS2 SEC14L1 EML2 ANKDD1A
FLNA SYP CASQ2 HSPA9 FBXO31 EPHA10 MSN S100A14 KIR2DL4 GALNT14 CRYGS TMEM161B XKRX MIB1 SCUBE3 NPIPA1 OR13D1 EMP3 FAM156A PGGHG P2RY6 LRIT3 CYTL1 RSPH6A DNAJB13
EXOC1 MINK1 RGS4 KRT77 NUP153 ZSCAN2 SFI1 ZNF320 KATNBL1 PIN4 RAB1B LRRC27 MTF2 RIPOR1 FLI1 TSNAX FBRS SLC16A13 CPNE5 LOXHD1 CEP295NL FBLIM1 FREM2 PIPOX ITGAX
INPP5J POLA2 FAM193B FLG2 CASQ1 CRYGA ZNF821 MFSD2B SIPA1 PLGLB2 C21orf58 ITGAM NPIPB3 RCAN1 SERPINA4 MX1 RCBTB2 SCN3A EMILIN3 CORO2B MROH7 RNF128 CD53 OSBPL10 UGT2A3
ZBTB7B AUH ANKRD16 LGALS13 SSMEM1 HHLA2 ZDHHC23 ADCY2 RCAN2 STAR PTPRN MRAP2 NUCB2 IL33 HAPLN2 PHF6 HACL2 SULF1 AIFM1 PSMC3IP PNPLA4 OR6B1 MAP3K14 TNRC6A CPNE1
IGFN1 CD22 LGALS14 TH MYRIP AFP C4BPB DENND5A SLC4A3 PPP5C IL17B SLC5A9 MYH13 TRIM49D2 ADORA1 PPFIBP2 PABPC4L ANKS1B RAD23B AP1B1 PPP1R26 GSTT2B RAB30 PLXNB3 DUSP10
FLNC PLOD2 MGAT4A NCF4 MYH7B POLR3E WDFY3 SLC7A14 FANCG RUNX1T1 CTPS1 KCTD1 SIL1 PYGL WTAP TLCD3B TMUB1 WWC2 LRRC7 SCYL1 TTC39B PIK3C2B SLC5A1 DUSP26 ABCA7
BPIFB1 RXRB CCDC68 ASB16 NLRC3 OXT ZDHHC24 CAPN8 IDI1 ACP3 NAA40 CHRM4 MT1B RASAL2 CLMB RASGRP2 PTGIR S100A5 FBXL17 BCAS2 SPAG9 THRAP3 MPP2 CIMAP1D NLRC4
ZNF385B KIAA0586 ZACN ANKRD24 XKR6 LRIG2 IDO2 CES2 CEP76 SLC22A23 MARCKSL1 HERPUD1 EVA1A AK9 PPP1R3A DEFB134 HINT1 NLRP10 POU5F2 PDGFRA ZFP3 TMEM269 OSBPL9 MED13 SMLR1
USP50 BTK DNAJC5B MAP2 PDCD4 HPRT1 LRRC39 TFR2 CRIPTO JAK1 LYVE1 TYRP1 CXCL11 MYLK HCRTR1 RILPL1 WFDC10B SLC37A4 SPG11 HAGH FARSA SH2D4B ADIPOR1 TMCO4 CAPN11
WDR59 CXCR1 ELN PLXNA4 LMBR1L MYH14 SERPINA2 FZD4 FBXO40 BIN2 PSG3 GKAP1 TRADD NECTIN4 RARA RPS6KA1 DPH3 SPSB4 NLRC5 RS1 FNDC7 DMXL2 CLK4 CDH20 OR9Q2
PGLYRP2 NETO2 UNC5B SHISA5 AIF1L ABCG1 MSI2 SEC11A KMT2E SHANK1 GAPDH CCNY TIMM8B AKAIN1 KIAA1755 SMARCD3 OR13J1 SPINK5 SAMD4A TNR DYM TGM5 OR5M3 C11orf65 WDR35
CCDC8 PALM ATOH8 CLASP1 OR8B4 ACSS2 DES ABCB9 CHI3L1 CABLES2 AOC2 DEDD2 TF DCDC1 HFM1 EXOC3L1 SMAD7 PDE4C SCOC DNPH1 CAMTA1 ASB11 STEAP2 FAM181A NKAPD1
CKMT1A RGS6 GPT2 BLNK RBM17 NCKAP1L CYB5R1 PPP1R3E MYO6 GPR155 PES1 ZNF527 GIPR CRB2 TTC16 NPIPB6 NPIPA5 TNNT1 ATP6V0D1 FXYD4 BTN2A2 APOE SVIL CKMT1B ARF1
HHATL PHACTR3 CFAP70 BRME1 ADAM19 REEP1 RPN1 SLC14A1 EMC4 ANKAR MGAT4B TEF E2F2 PTGR1 TRAF5 AURKC PAM ABHD12B STPG2 SLC25A4 IL1RN KLHL10 TUBA4A KARS1 CSRP3
LIMK2 ARHGAP28 SEC14L4 HMCN2 BRPF3 UBE2S DPY19L4 AIFM3 GOLGA2 ACE2 TAF7L CKMT2 MYO5A SPIB MDN1 TRIM48 TCF7 DOK2 CSAG1 OPRL1 CLEC4G RFFL WFDC10A TXLNA OR9I1
ZNF529 FRMD3 RNF44 LDHB CHRD CALN1 NPIPA3 GABRB1 SF3B1 LRRTM3 GK EDA2R ESYT2 ACTC1 ACTN3 SYT2 RNF141 PDE6B PRM1 TUT1 MIGA1 DNMT3B ZNF274 OBSL1 MYO18A
SRXN1 ATP5MC3 MAP3K15 CDH16 HEATR5A RPL36A LRRC20 RABGAP1L KRT73 APOBEC3B CCDC78 LINGO1 KRTAP11-1 ZNF608 RTTN OC90 DCAF10 SETSIP DNAH3 TWIST1 MBD3L1 KIRREL3 SLC35G5 ZC3H12D TKT
LSM12 DNAH9 C3orf18 SIRT6 PDGFRB C9orf153 RIPK3 TMPRSS3 KRT74 FRMD6 DAND5 ABHD3 NMT2 SDHD ZNF322 MYOZ2 MYOM1 CRYM FER1L5 BATF KIF21A MATN1 LMO7 GJB1 H2BC9
MPC2 NADK ABCC4 SLC2A12 SLC38A9 COX5A PGAM1 ITPR2 C20orf202 OR5C1 RBPMS2 GCNT7 HSPB3 MAPKAP1 ACSS1 APOBEC2 GTF2IRD1 SLC4A11 MEI1 H3C7 GNAL SGCD RAB20 DYNLT3 OR6Y1
DNAH12 EPM2A CASP1 TRIM50 THRA KCNIP4 RIMKLB LGALS16 LRCH4 NDUFS2 GATB FERMT1 SLC2A4 PCNX2 SGCA FBXO2 PI16 LTF DLEC1 CNOT10 PRDM16 MYOZ3 FIP1L1 PPP1R16B ZNF761
FSCN2 CA2 KCNN3 ASB15 ADGRA2 MYRF ATP6AP2 NPIPB5 NDUFAF4 HDAC7 KCNE4 DIP2C PEX39 MYO7A TEX9 EIF4EBP1 ATF1 KCNH2 ENPEP COL6A1 HPCAL1 HTR4 EPDR1 CSAG3 MYPOP
AK3 CNTRL TBCEL TENM4 ITSN1 MOGAT3 SNX21 HELZ OR5AR1 SLC41A3 CDC25B CENPI TCF20 GGNBP2 LILRB2 CCS OR51F1
